HPO Gene-Disease Associations
Organism: Homo sapiens
Source: Harmonizome
Phenotype-causing gene mutations of human phenotypes from disease knowledgebases

limb-girdle muscular dystrophy: HNRNPDL, LMNA, SGCA
  A muscular dystrophy that is characterized by weakening of the muscles of the hip and shoulders which comprise the limb girdle muscles. (Human Disease Ontology, DOID_11724)
ectopic ossification in ligament tissue: ACVR1
  Formation of abnormal bony tissue within ligament tissue. (Human Phenotype Ontology, HP_0011989)
bifid nose: FREM1, HYLS1, ZSWIM6
  Visually assessable vertical indentation, cleft, or depression of the nasal bridge, ridge and tip. (Human Phenotype Ontology, HP_0011803)
small thenar eminence: FGF10, FGFR2, FGFR3, HOXA13, SALL4
  Underdevelopment of the thenar eminence with reduced palmar soft tissue mass surrounding the base of the thumb. (Human Phenotype Ontology, HP_0001245)
interosseus muscle atrophy: BSCL2, GARS1
  Atrophy of the interosseus muscles (including the palmar interossei that lie on the anterior aspect of the metacarpals, the dorsal interosseus muscles of the hand, which lie between the intercarpals, the plantar interosseus muscles, which lie underneath the metatarsal bones, and the dorsal interossei, which are located between the metatarsal bones. (Human Phenotype Ontology, HP_0007181)
posterior pituitary dysgenesis: GLI2, OTX2, TBX3
  Abnormal development of the neurohypophysis during embryonic growth and development. (Human Phenotype Ontology, HP_0011753)
celiac artery aneurysm: ENG
  Abnormal outpouching or sac-like dilatation in the wall of the celiac artery. (Human Phenotype Ontology, HP_0100858)
talipes valgus: CHMP1A, LIFR, RAB3GAP2
  Outward turning of the heel, resulting in clubfoot with the person walking on the inner part of the foot. (Human Phenotype Ontology, HP_0004684)
elevated serum acid phosphatase: CA2, CLCN7, OCRL, TNFRSF11B
  Acid phosphatase can free attached phosphate groups from other molecules. It is a lysosomal enzyme. (Human Phenotype Ontology, HP_0003148)
knee osteoarthritis: COL2A1, COL9A2, SMAD3
intestinal edema: F12, SERPING1
  Accumulation of cell free, noninflammatony fluid within the wall of the intestinal tract producing uniform thickening of the mucosal folds. (Human Phenotype Ontology, HP_0005225)
vitreous hemorrhage: BEST1, CAPN5, FZD4, LRP5, PROC, RB1
  Bleeding within the vitreous compartment of the eye. (Human Phenotype Ontology, HP_0007902)
bilateral convulsive seizures: EPM2A, LGI1, NHLRC1, SCN2A
  Bilateral convulsive seizures are focal seizure with secondary bilateral motor phenomena, not primary generalized seizures. (Human Phenotype Ontology, HP_0007334)
contiguous gene syndrome: KANSL1, PAX3, RPS14
female hypogonadism: AIRE, ATM, BMP4
  Decreased functionality of the female gonads, i.e., of the ovary. (Human Phenotype Ontology, HP_0000134)
limited hip extension: CHST3, COMP, DST, FGFR3
  Limitation of the extension of the hip, i.e., decreased ability to straighten the hip joint and thereby increase the angle between torso and thigh; moving the thigh or top of the pelvis backward. (Human Phenotype Ontology, HP_0003093)
bipolar affective disorder: ATP2A2, TBX1
palmoplantar blistering: ITGB4, KRT14, KRT5
  A type of blistering that affects the skin of the palms of the hands and the soles of the feet. (Human Phenotype Ontology, HP_0007446)
cystoid macular degeneration: BEST1, NR2E3
  A form of macular degeneration characterized by the presence of multiple cysts in the macula. (Human Phenotype Ontology, HP_0008028)
ureteral atresia: NPHP3
  The presence of atretic ureter. (Human Phenotype Ontology, HP_0005999)
aphalangy of the hands: RECQL4
  Absence of a digit or of one or more phalanges of a finger. (Human Phenotype Ontology, HP_0005886)
upper limb metaphyseal widening: TRPV4
  Increased width (breadth) of metaphyses of the arms. (Human Phenotype Ontology, HP_0003856)
frontal cutaneous lipoma: ALX3
  Presence of a cutaneous lipoma on the forehead. (Human Phenotype Ontology, HP_0007541)
horizontal pendular nystagmus: CNGB3, LRP5
  Nystagmus consisting of horizontal to-and-fro eye movements of equal velocity. (Human Phenotype Ontology, HP_0007811)
severe hydrops fetalis: LBR
noncompaction cardiomyopathy: DNAJC19
  A type of cardiomyopathy characterized anatomically by deep trabeculations in the ventricular wall, which define recesses communicating with the main ventricular chamber. (Human Phenotype Ontology, HP_0012817)
soft tissue swelling of interphalangeal joints: GNPTAB
hemihypotrophy of lower limb: EFNB1
  Shortening of a leg affecting only one side. (Human Phenotype Ontology, HP_0200053)
abnormal rib ossification: BMPER, COL10A1, LBR, MGP, SBDS, SLC26A2
  An anomaly if the process of rib bone formation. (Human Phenotype Ontology, HP_0012306)
peroneal muscle atrophy: DES, LMNA, TRPV4
  Atrophy of the peroneous muscles, peroneus longus (also known as Fibularis longus)' (FMA:22539), Peroneus brevis (also known as fibularis brevis, and Peroneus tertius (also known as fibularis tertius. (Human Phenotype Ontology, HP_0009049)
